Set: Gigantomastia
Species: Homo sapiens
Database: Enrichr library Rare Diseases AutoRIF Gene Lists
Set type: genes associated with a disease
Resource: https://amp.pharm.mssm.edu/geneshot/

Genes (22):
- CD34 (CD34 molecule)
- TEK (TEK receptor tyrosine kinase)
- POR (cytochrome p450 oxidoreductase)
- F2 (coagulation factor II, thrombin)
- ITCH (itchy E3 ubiquitin protein ligase)
- PTH (parathyroid hormone)
- LTA (lymphotoxin alpha)
- PNP (purine nucleoside phosphorylase)
- AGA (aspartylglucosaminidase)
- TF (transferrin)
- STRAP (serine/threonine kinase receptor associated protein)
- FES (FES proto-oncogene, tyrosine kinase)
- OSCAR (osteoclast associated Ig-like receptor)
- KY (kyphoscoliosis peptidase)
- POLE (DNA polymerase epsilon, catalytic subunit)
- SRMS (src-related kinase lacking C-terminal regulatory tyrosine and N-terminal myristylation sites)
- BCR (BCR activator of RhoGEF and GTPase)
- SRM (spermidine synthase)
- SRI (sorcin)
- WASL (WASP like actin nucleation promoting factor)
- F3 (coagulation factor III, tissue factor)
- CAD (carbamoyl-phosphate synthetase 2, aspartate transcarbamylase, and dihydroorotase)
